Organism: Mus musculus
Source: Enrichr library Allen Brain Atlas
Set type: genes expressed above or below the brain average in a brain structure
Resource: http://www.brain-map.org/

Up-regulated or higher (301):
Degs2, Avp, Pmch, Gal, Dapk2, Ube2t, Txnrd2, Zscan10, Tmem209, Plscr1, Zbp1, Slc6a6, Haus4, Lrrc40, Uhrf1, Pak3, Lmo1, Tex28, F3, Masp2, Mlc1, Rnf139, Itih3, Esyt3, Art4,
Slc4a1, Tmem176b, Eaf2, Gpatch2, Efna5, Gpx3, Cartpt, Fbxl12, Spint2, Dcbld1, Parp8, Islr, Aldh1l2, C6ORF211, Epm2aip1, Cdk20, C8ORF37, Rps21, Slc17a2, APOBEC3B, Fgd6, Peg10, Sptlc3, Ap4m1, Mpo,
Hyal1, Mpg, Shroom1, G6pc1, Crabp1, Gpr35, Egf, Tcea1, Sdc4, Fbxo10, Chtf18, Galr1, Oxt, Mypn, Aadac, Cwc15, Fcgr2b, Vma22, Kif18a, Asb4, Cd320, Otp, Map3k15, Prpsap1, Retn,
Frg1, Mogat2, Spint1, Dync2h1, Cav1, Hdc, Cxcl13, Thsd1, Zfp263, Trh, Ly86, Cyp26a1, Dnase2a, Fastkd5, Eno4, Sgpp1, Camsap1, Peli1, Acp2, Pard6g, Tmem190, Gpc3, Nlrp5, Hoxd10, Rnpc3,
Myl12b, Wdpcp, Hemgn, Cfd, Tfap2e, Appbp2, Pgr, Pafah2, Ghrhr, Brd3, Igbp1, Hes7, Sell, Mgat1, Mpzl2, C2ORF68, Adamts18, Derl2, Slc67a1, Tapbpl, Cldn22, Arl6, Pbx1, Gabrq, Nipsnap3a,
Col5a2, Pcdhb2, Mesd, Birc5, Spata9, Grb10, Rabl2, Cd8b1, Fam53a, Tom1, C2ORF49, Cd86, Jmjd8, Magel2, Ung, Gdpd2, Ufsp1, Mcm4, Pomc, Agrp, SERPINA1, Il4, G3bp1, Fmo1, Ralgps2,
Dpm3, Pcsk1n, Ctss, Atg10, Golga5, Plac1, Ltf, Mtmr10, Ddx39b, Sytl4, Baiap3, Nudcd2, Cct6b, Nipal4, Get1, Accs, Armcx3, Ifrd2, Riok1, Slc5a2, Kiss1r, Miox, Trim28, Isl1, Efhd1,
Camp, Esr1, Amigo2, Arl10, Fezf1, Glod5, Tmem38b, D2hgdh, Prr5, Pacrgl, Ints9, Ecel1, Cbx5, Anxa13, Grap2, Ggt1, Muc13, Rftn1, Il13ra1, Akr1b10, Lox, P3h3, Ssbp4, Ears2, Tmprss11d,
Rbmx2, Pts, Mael, Amacr, Acoxl, Gsta3, Emp3, Tac2, Vil1, Epx, Sft2d2, Vav1, Cpa1, Coq8b, Gpc4, Ngb, Ar, Nenf, Crip1, Adamts1, Gna15, Vat1, Prkd3, Myoz1, C2,
HIST1H2BI, Dcxr, Slc33a2, Tmem176a, Sardh, Ccn4, Clcc1, Odad4, Arhgap36, Ern1, Calcr, Plxnc1, Mapkap1, Hook3, Ddx19b, Tnfrsf11b, Scara5, Gpr101, Plcd1, C11ORF85, Fzd5, Kprp, Krt8, Aimp2, Sdc2,
Ccnb1, Frmpd2, Pdik1l, Dlx1, Stat5b, Ripk3, N4bp2l1, Mrgprx2, Slc25a24, Sectm1b, Nts, Cdhr2, Tmem219, Smc5, Il17b, Shq1, C19ORF47, Epyc, Smpd2, Baiap2l1, Arg1, Bcl2l10, Rnf138, Nupr1, Cnn2,
Cln3, Lrrc42, Slc25a32, Htr3b, Trp53rkb, Ifit1bl2, Slc15a2, Erp29, Pkd1l1, Pold2, Nlrx1, UGT2B28, Rbbp6, Tmem161b, Me2, Insl5, Slc5a11, Rab27a, Rxfp3, Alppl2, Zfp346, Spink1, Cul7, Nr5a1, Alkbh3,
Arr3

Down-regulated or lower (300):
Abcb9 Abcf2 Abcg1 Acbd5 Acer2 Acox3 Adam11 Adap1 Adgrl1 Agtpbp1 Akr1e1 Anks1 Apbb2 Appl1 Arhgef3 Arl6ip4 Asap1 Asap2 Atg16l1 Atg4c Atg9a Atp5mg Atxn7l3 Bag5 Bdp1
Bicd2 BOD1L1 C11ORF87 C11ORF95 C14ORF2 C15ORF59 C18ORF32 C1ORF216 C1ORF27 C6ORF106 C6ORF47 Cacnb4 Cacng7 Cadps Capn3 Cbx6 Cbx8 Ccdc85b Ccdc88a Ccdc91 Ccni Cdc5l Cdk16 Cds1 Celsr2
Cep43 Cerk Chmp3 Cisd1 Ckm Cltb Cltc Cog6 Coq9 Coro1b Coxfa4 Cpeb1 Cpeb3 Ctr9 Cxxc5 Cyth3 Ddx1 Depdc5 Dexi Dffb Dhx36 Dhx37 Dixdc1 Dock9 Drg2
Dstyk Dync1li2 Ebag9 Eef1akmt1 Ehd2 Ehd3 Eif1ax EIF2S3 Eloa Eml1 Eno1 Evi5 Exoc6b Fam131b Fam168b Farsa Fbxo11 Fbxo34 Fbxo7 Fryl Galnt9 Gls2 Glt1d1 Gnal Gopc
Gpcpd1 Gpr158 Gramd1b Grb14 Gspt1 Gtf2h5 Gucy1a2 Hcfc1r1 Hectd1 Hexa Higd2a Iffo1 Ifi204 Ift88 Igf1r Impa1 Inpp5e Ipo7 Katnb1 Kcnj11 Kcnj3 Kcnk1 Kcnq2 Kctd3 Kdm3b
KIAA1217 KIAA1377 Kif3c Kmt5a Kpna2 Krt222 Krt77 Dld Lin7b Lrp12 Lrrfip1 Bap1 Map1lc3a Map1lc3b Mapk8 Mark1 Mecr Med24 Megf9 Mfap3l Mgat3 Mix23 Mllt6 Mob2 Mob4
Mon1a Mrpl3 Mrpl34 Mrpl49 Mrps18a Mrs2 Mtch2 Mtrex Napg Ncapd3 Ncbp1 Ncbp2 Ncoa1 Ndufa3 Ndufb2 Ndufv1 Necab3 Nek1 Nipa1 Nkiras1 Nploc4 Nsmce2 Nudt19 Nup188 Ogfrl1
Oxr1 Paip1 Parg Parp1 Pcnx2 Pdhx Pdrg1 Pebp1 Pgp Pgs1 Pih1d1 Pitrm1 Plekhm2 Polg Polr2j Ppm1h Ppp2r2a Ppp2r2d Ppp2r3c Prdm2 Prdx2 Preb Prrt3 Psmc1 Psmc6
Psme4 Ptk7 Ptpn14 Purb Purg Pygo2 Rab11fip5 Rab4a Rabep1 Rcbtb1 Rhoa Rhot1 Rims1 Rnf103 Rnf157 Rnf220 Robo3 Rpa1 Rpgrip1 Ruvbl1 Rwdd1 Sack1d Sae1 Scn8a Sec23a
Serf2 Sf3b4 Sgf29 Sgpl1 Sh3gl1 SIAH1 Sin3a Skic8 Dda1 Slc24a2 Slc25a33 Slc25a37 Slc25a40 Slc45a1 Slc6a8 Slu7 Smad1 Smchd1 Snx27 Sort1 Srgap2 Ssna1 Strbp Strn Stx8
Suds3 Supv3l1 Sv2b Syt12 Sytl2 Taf1b Tank Tdp2 Tecpr2 Tfip11 Thsd7a Timm10 Tlk1 Tlx3 Tmem170 Tmem184c Tradd Trak1 Trappc8 Trim23 Trim37 Trnp1 Ttc19 Ttc33 Ttc39b
Ttll7 Ube3c Ube4b Ugcg Ugt1a6a UQCRHL Usp5 Vax2 Vcpip1 Vps25 Wars1 Wdr75 Wdtc1 Wtap Wwp1 Ythdc2 Zbtb7a Zfp212 Zfyve28 Zkscan6 Zmat3 ZNF266 ZNF398 ZNF585A Zswim7

Set: rostral secondary prosencephalon
